Organism: Rattus norvegicus
Source: Alliance of Genome Resources disease annotations
Evidence codes: IEA electronic annotation

Associated genes (1):
- Pclo (piccolo (presynaptic cytomatrix protein)): implicated via orthology, IEA based on PCLO (Hsa)

Disease: pontocerebellar hypoplasia type 3
A pontocerebellar hypoplasia that is characterized by progressive microcephaly, hypotonia, dysmorphic features, profound intellectual disability and seizure, has material basis in autosomal recessive inheritance of mutation in the PCLO gene.
Identifier: DOID:0060272
Synonyms: cerebellar atrophy with progressive microcephaly; CLAM; PCH3; PCH with optic atrophy
Parent terms: is a pontocerebellar hypoplasia
